Organism: Mus musculus
Source: miEAA, GO Annotations indirect mature

microRNAs (56):
- mmu-miR-10a-5p
- mmu-miR-10b-5p
- mmu-miR-1195
- mmu-miR-1199-5p
- mmu-miR-129-5p
- mmu-miR-139-5p
- mmu-miR-144-3p
- mmu-miR-153-3p
- mmu-miR-16-1-3p
- mmu-miR-181a-5p
- mmu-miR-1843a-5p
- mmu-miR-186-5p
- mmu-miR-19a-3p
- mmu-miR-19b-3p
- mmu-miR-1a-3p
- mmu-miR-206-3p
- mmu-miR-222-3p
- mmu-miR-28a-5p
- mmu-miR-290a-5p
- mmu-miR-292a-5p
- mmu-miR-298-5p
- mmu-miR-3058-5p
- mmu-miR-3076-5p
- mmu-miR-3082-5p
- mmu-miR-3089-5p
- mmu-miR-30e-5p
- mmu-miR-3102-5p
- mmu-miR-3109-3p
- mmu-miR-323-5p
- mmu-miR-324-3p
- mmu-miR-324-5p
- mmu-miR-325-3p
- mmu-miR-339-5p
- mmu-miR-425-5p
- mmu-miR-448-3p
- mmu-miR-466f-3p
- mmu-miR-466q
- mmu-miR-467f
- mmu-miR-503-3p
- mmu-miR-5128
- mmu-miR-5135
- mmu-miR-546
- mmu-miR-669c-3p
- mmu-miR-669i
- mmu-miR-669j
- mmu-miR-672-3p
- mmu-miR-706
- mmu-miR-708-5p
- mmu-miR-709
- mmu-miR-7212-3p
- mmu-miR-759
- mmu-miR-7b-5p
- mmu-miR-804
- mmu-miR-8118
- mmu-miR-876-5p
- mmu-miR-9-5p

microRNA set: connexin complex (GO:0005922)
